SLC22A5
Homo sapiens, Harmonizome dataset Pathway Commons Protein-Protein Interactions

solute carrier family 22 (organic cation/carnitine transporter), member 5. Polyspecific organic cation transporters in the liver, kidney, intestine, and other organs are critical for elimination of many endogenous small organic cations as well as a wide array of drugs and environmental toxins. The encoded protein is a plasma integral membrane protein which functions both as an organic cation transporter and as a sodium-dependent high affinity carnitine transporter. The encoded protein is involved in the active cellular uptake of carnitine. Mutations in this gene are the cause of systemic primary carnitine deficiency (CDSP), an autosomal recessive disorder manifested early in life by hypoketotic hypoglycemia and acute metabolic decompensation, and later in life by skeletal myopathy or cardiomyopathy. Alternative splicing of this gene results in multiple transcript variants. [provided by RefSeq, Apr 2015] (NCBI Entrez Gene Database, 6584)

Link: http://www.ncbi.nlm.nih.gov/gene/6584
Set type: interacting protein
Association: protein-protein associations from low-throughput or high-throughput protein-protein interaction data
Measurement: association by data aggregation

Genes (20):
- ACTN2 (actinin alpha 2)
- AKAP9 (A-kinase anchoring protein 9)
- CAMK2A (calcium/calmodulin dependent protein kinase II alpha)
- CAMK2B (calcium/calmodulin dependent protein kinase II beta)
- CAMK2D (calcium/calmodulin dependent protein kinase II delta)
- CAMK2G (calcium/calmodulin dependent protein kinase II gamma)
- DLG4 (discs large MAGUK scaffold protein 4)
- ELAVL1 (ELAV like RNA binding protein 1)
- GRIN1 (glutamate ionotropic receptor NMDA type subunit 1)
- GRIN2A (glutamate ionotropic receptor NMDA type subunit 2A)
- GRIN2B (glutamate ionotropic receptor NMDA type subunit 2B)
- GRIN2C (glutamate ionotropic receptor NMDA type subunit 2C)
- GRIN2D (glutamate ionotropic receptor NMDA type subunit 2D)
- NEFL (neurofilament light chain)
- NHERF1 (NHERF family PDZ scaffold protein 1)
- NHERF2 (NHERF family PDZ scaffold protein 2)
- NHERF4 (NHERF family PDZ scaffold protein 4)
- NRF1 (nuclear respiratory factor 1)
- PDZK1 (PDZ domain containing 1)
- UBC (ubiquitin C)
